intronic transcription regulatory region sequence-specific DNA binding (GO:0001161)
Rattus norvegicus, miEAA, GO Annotations indirect mature

microRNAs (1):
rno-miR-127-3p
